# immunodeficiency 86

Organism: Mus musculus
Source: Alliance of Genome Resources disease annotations
Evidence codes: IEA electronic annotation

A T cell deficiency that is characterized by susceptibility to mycobacterial disease after exposure to BCG vaccine and that has material basis in homozygous mutation in the SPPL2A gene on chromosome 15q21.

Associated genes (1):
- Sppl2a (signal peptide peptidase like 2A): implicated via orthology, IEA based on SPPL2A (Hsa)

Identifier: DOID:0061056
Synonyms: IMD86; immunodeficiency 86, mycobacteriosis
Parent terms: is a autosomal recessive disease; is a T cell deficiency; is a Mycobacterium Infections
